microRNA set: Tetralogy of fallot
Species: Homo sapiens
Database: miEAA, MNDR precursor

microRNAs (2):
hsa-mir-99b hsa-mir-766
